ADGRD1 (Homo sapiens): relations recorded in MSigDB transcription factor motif sets

ADGRD1 has its expression controlled by LEF1; MEF2A; NR3C1; PAX4; TBP.